inviable elongated tapered vegetative cell
Schizosaccharomyces pombe, PomBase single-locus phenotype annotations

A cell morphology phenotype in which a vegetatively growing cell is inviable, is elongated, and tapers at one end to a diameter smaller than the other. The cell diameter at the narrow end is smaller than that of a wild-type cell.

Identifier: FYPO:0002242
Synonyms: inviable elongated bottle-shaped vegetative cell; inviable elongated bottle/skittle vegetative cell; inviable elongated skittle-shaped vegetative cell; inviable elongated tapered cell during vegetative growth; inviable long tapered vegetative cell; lethal; elongated tapered vegetative cell
Parent terms: is a inviable elongated vegetative cell; is a inviable tapered vegetative cell

Genes whose perturbation gives this phenotype (3):
- pir2 (C2H2-type zinc finger domain-containing protein): pir2delta (deletion, microscopy) PMID:23697806
- tho1 (THO complex subunit Tho1): tho1delta (deletion, microscopy) PMID:23697806
- bot1 (mitochondrial ribosomal protein subunit S45): bot1+ (wild_type, Knockdown, microscopy) PMID:18245278
